# Actin-related protein 2/3 complex arpc3a variant (ARPC3A)

Organism: Drosophila melanogaster
Source: FlyBase gene groups

Members (7):
Arpc1, Arp2, Arpc3A, Arpc2, Arp3, Arpc4, Arpc5

Identifier: FBgg0000158
Parent terms: subgroup of Actin-related protein 2/3 complexes (ARPC-C)
